# Mucositis

Organism: Homo sapiens
Source: Harmonizome dataset HuGE Navigator Gene-Phenotype Associations
Set type: phenotype
Association: gene-phenotype associations by automated GWAS curation
Measurement: genetic association by text-mining

Genes (15):
XRCC1, ABCB1, DPYD, ERCC2, TYMS, TGFB1, EGFR, MTRR, MTR, SLC19A1, KRAS, ABO, CDA, DCK, MTHFR
